trans-Golgi network membrane
Schizosaccharomyces pombe, Gene Ontology annotations

The lipid bilayer surrounding any of the compartments that make up the trans-Golgi network.

Identifier: GO:0032588
Synonyms: trans Golgi network membrane
Parent terms: is a organelle membrane; part of trans-Golgi network
Aspect: cellular component
Evidence codes: EXP inferred from experiment; IDA direct assay; IEA electronic annotation

Genes annotated directly (6):
- gga22 (adaptin): is active in, EXP PMID:31341193
- imt1 (inositol phosphorylceramide mannosyltransferase activity Imt1): is active in, IDA PMID:20388730
- imt2 (mannosyltransferase Imt2): is active in, IDA PMID:20388730 | located in, IEA
- imt3 (mannosyltransferase Imt3): is active in, IDA PMID:20388730 | located in, IEA
- ncs1 (calcium-binding protein): is active in, EXP PMID:37815455
- pik1 (1-phosphatidylinositol 4-kinase Pik1): is active in, EXP PMID:37815455
